cellular response to antibiotic
Macaca mulatta, Gene Ontology annotations

Any process that results in a change in state or activity of a cell (in terms of movement, secretion, enzyme production, gene expression, etc.) as a result of an antibiotic stimulus. An antibiotic is a chemical substance produced by a microorganism which has the capacity to inhibit the growth of or to kill other microorganisms.

Identifier: GO:0071236
Parent terms: is a response to antibiotic; is a cellular response to chemical stimulus
Child terms with annotated genes: cellular response to actinomycin D (1)
Aspect: biological process
Evidence codes: IEA electronic annotation; ISS sequence or structural similarity

Genes annotated directly (1):
- CRIP1 (cysteine rich protein 1): involved in, IEA; ISS

Further genes annotated to more specific terms (1):
TP53
